# HIST1H1B

Organism: Homo sapiens
Source: Harmonizome dataset Pathway Commons Protein-Protein Interactions
Set type: interacting protein
Association: protein-protein associations from low-throughput or high-throughput protein-protein interaction data
Measurement: association by data aggregation

histone cluster 1, H1b. Histones are basic nuclear proteins responsible for nucleosome structure of the chromosomal fiber in eukaryotes. Two molecules of each of the four core histones (H2A, H2B, H3, and H4) form an octamer, around which approximately 146 bp of DNA is wrapped in repeating units, called nucleosomes. The linker histone, H1, interacts with linker DNA between nucleosomes and functions in the compaction of chromatin into higher order structures. This gene is intronless and encodes a member of the histone H1 family. Transcripts from this gene lack polyA tails but instead contain a palindromic termination element. This gene is found in the small histone gene cluster on chromosome 6p22-p21.3. [provided by RefSeq, Jul 2008] (NCBI Entrez Gene Database, 3009)

Genes (1228):
PTBP1, MCM4, SLC25A5, HNRNPA0, HNF1A, RBM26, RPS11, S100A7, MCM2, HP1BP3, MSH2, PDHB, LLPH, PSMA7, ARCN1, ZNF787, CPT1A, MYH10, CDKN1B, CCT4, HEXIM1, PECR, COLGALT1, POP4, PDCD5,
GALK1, SPATS2L, ATAD3A, EMG1, FLNC, MOGS, CENPV, HSPA8, RPS19, SCRIB, PSMA6, GUF1, POU2F1, DDX21, LYPLA2, PDIA6, HSPA5, PNO1, TALDO1, GTF2E1, SGPL1, HSP90AA1, ERH, HNRNPAB, STAT5B,
DDX17, C19orf53, YBX1, YTHDF2, NOP16, TONSL, SET, DDX46, AP2B1, RPL21, PPP2CA, NUDC, GSTO1, XRCC6, RFC2, AIMP2, DIS3L2, VCL, SRSF7, DDX27, DBN1, TTC9C, RPP38, PSMA5, CGGBP1,
EIF3D, POLR3B, SUMO1, PPT1, FAM120A, TRIM28, CAVIN1, DDX3X, LDHA, CSNK2A1, ISG20L2, UBA52, EDC4, KCTD12, RPL12, SREK1, SLC3A2, NDUFA5, PSMA2, NAA15, SMARCA5, SIPA1, ARF6, CAPZB, ACACA,
H3-3A, UBAP2L, RPL18A, RPS26, SNRPB, NOC2L, RPL36A, COMT, CPSF7, DHX38, NELFB, RPSA, NFAT5, VDAC1, PCNA, IK, G6PD, CTCF, DNAJB1, LRBA, PLOD3, MRPS31, LSM3, TUBB4B, SOX9,
LAD1, AARD, FCF1, LUC7L3, PABPC4, DDX28, MYBBP1A, ACTR2, LRPPRC, SF3B4, RPL3, IFI16, DRAP1, MAZ, HNRNPU, IPO7, POLR3A, DHX9, PPP1R10, PSMD11, SF3A3, PTGES3, H2AZ2, GTPBP1, PFN1,
DHCR24, CDC5L, SF3B2, GSTK1, IRAK4, SEC61B, NOC4L, CTNND1, RTCA, CLIC2, ATP5F1C, UBE2M, PRMT5, RRP12, HDLBP, GPATCH4, CBX5, KRT9, H2AC4, HBG1, ASNS, FOXP3, PFDN2, HNRNPH2, FASTKD2,
YWHAH, FEN1, MRPL41, PHF5A, APRT, UHRF1, HNRNPA3, SIRT1, DDX1, PTBP3, TP53, KIFC1, GEMIN5, RPS8, MRPS7, ZC3H15, DDOST, SUB1, GNAI3, RSU1, DNAH1, RAB35, MRPS9, CHD4, TSN,
PARP2, CAP1, SMU1, TIA1, KRT10, EIF3A, ACOT9, PPP2R1A, RPLP0, GDF15, CYCS, MMS22L, THOC2, KANK2, DUS3L, RPL27, EIF3B, RB1, HNRNPR, GALE, C1QBP, HPSE, UBR4, PPID, MICU2,
PNPLA6, U2SURP, TUBA4A, CRYBG1, LSM1, H4C6, EIF3H, ILF3, RFC1, SNAP29, DDX5, CLTC, SLC27A2, EIF4H, CPSF6, PSMA4, TOP1, KAT2B, LOX, AP2M1, RPA3, FARP1, NAPG, ZFR, PSMC6,
MRPS6, TUFM, RPS9, MSH3, FSCN1, RXRB, PSMB5, DDX18, NXF1, POLR1C, G3BP2, DNMT1, FKBP4, EIF3K, CAVIN3, RBM14, ARHGEF1, SEPTIN7, FYTTD1, RPL5, DR1, SRSF4, RPL18, UFL1, EPS15L1,
NOP53, EXOSC10, ILK, DECR2, SND1, PLRG1, H1-10, ARPC4, SMARCC1, SMARCAL1, TARDBP, NOA1, CLTB, POLR1G, HMGA1, PEG10, LAMA5, RBMS1, LYPLA1, NSUN2, HSPA1B, KRT2, DDX55, GCN1, GP1BB,
MICU1, TPR, CDK2AP1, CCT6A, HSPE1, SYNE1, MRPS26, SRRT, POLD3, CORO1C, BAG2, ZC3HAV1, PLEC, SERBP1, RPL24, MRPS2, NHP2, SAFB2, LYZ, TRIM25, EPB41L5, FUBP3, H1-2, PSMD2, RPL27A,
SRSF9, SF1, LSM6, POLR2B, PRRC2C, RPL22, SUPT16H, SEC23B, PHGDH, KRT5, H1-0, NDUFA9, HNRNPH1, AFDN, STRAP, GTF3C2, SRSF6, CHERP, ARID3A, ARF1, MRPL40, RPS15A, AGBL1, PCBP1, G3BP1,
EXOSC4, POP1, ST13, PAICS, MTFMT, EIF5, LIN28B, YWHAZ, SDAD1, GFAP, REPIN1, TJP2, PFKL, TTN, CCAR1, RPA1, YWHAB, BZW2, KRT18, ASPH, MPHOSPH10, RAC1, MYO18A, NUCLEOLIN, NOP9,
IMPDH2, XAB2, SRSF5, NDUFS3, POLR3F, SF3B5, RUVBL2, PRPF31, PRDX3, PELP1, FLOT1, SEPTIN2, GTF2I, BANF1, RPS18, AHNAK, KARS1, RPL36, PARN, HARS1, NUDT21, SAR1A, AKR1C1, EHHADH, OGDH,
RCC1, EHMT2, CRKL, PDCD6, FDFT1, RPL8, RPL26, SCAP, SF3B3, ATP5F1B, RPS28, LRRC59, PFKP, STXBP3, POLR2H, CCDC59, HADHA, SRP9, PRP4K, CTSH, ALDH18A1, AP2S1, PUS7, CIRBP, NOP14,
COPA, GSTP1, PPP1CC, RBM12, STOM, EMD, PUM3, NAP1L1, PAFAH1B3, S100A10, CMAS, GNB1, RPL10, PSMD13, PTCD3, MYL4, SUGT1, PPIG, MGMT, HNRNPK, RPL37, VPS26A, KRT31, PBXIP1, MYL6,
VASP, DDB2, QARS, RBM19, TOP2A, POLR1A, EEF2, GDI2, RPUSD3, ANXA1, SSR4, LARS1, RBM42, RPS14, LCP1, LSM2, PYCR2, PA2G4, GLRX3, SEPTIN11, ASF1A, MED1, MAGT1, RALY, LSM7,
FXR1, HACD3, MSI2, LSG1, HNRNPF, ATP5PB, RPL17, HBZ, CHCHD1, TMEM214, ALYREF, RAD21, IMMT, MAPRE1, MYH9, SMARCA4, ZBTB1, TUBB, RPLP2, PSIP1, ITSN2, AKAP1, NUP155, ERI1, HNRNPUL2,
RPLP1, MTHFD1, AARS1, NUFIP2, PSMD9, DDX6, SNRPD1, NDUFS1, DAP3, U2AF1, FGFBP1, COPB1, CALR, DDX47, SART3, PDAP1, CWF19L1, ZCCHC3, RPL31, FBL, LIN7C, MRPL12, SNRPB2, DLD, CFL1,
MRPS16, PSMA3, SLC25A1, TSLIG2, POLR1D, PTRH1, ITGAV, MYL12B, GTF3C1, SLC25A3, APTX, PGAM5, CSDE1, GRSF1, TRIM29, SLX9, TRMT112, RECQL, TBC1D15, CNP, ATP6V1B2, MRPL9, MRPS35, STX4, HDAC1,
PIP4K2A, NME2, SEPTIN9, SNRPA1, DIMT1, RARS1, PSPC1, GMPS, RPS27, RANBP1, AIMP1, HNRNPDL, HMGB3, POLD1, AK2, SNRPC, EPB41L2, SSRP1, RPN1, CRCP, SRSF2, NUP210, NUP188, ABT1, METTL17,
MRPL16, HIP1, RBM10, SF3A2, LARP4B, MRPS15, DTYMK, SEC22B, CNN2, CELF2, ESD, IDI1, SRPRA, USP39, FLOT2, XRN2, FARSB, RBM17, BCLAF1, P4HB, RPS6KA5, NOP56, ACTR3, SSB, MRPS34,
H3C2, XPO1, MRPL48, VPS35, EXOSC1, ATP5F1D, FLNB, POLG2, EML4, PSME3, XRCC5, USP10, MRPL15, UTP14A, NECAP2, RBMX, IGF2BP2, POLR3D, PRKCI, SOX15, ZFTRAF1, EIF3I, BAG6, CUL5, POLB,
SNAP23, DARS1, RPS3A, SNRPE, UBE2NL, EIF3F, MRTO4, TDRD5, H2BC13, BCAS2, FLNA, DDX23, EPRS1, KHSRP, MARS1, RPL29, UTP23, H2AC1, RPS4X, RPL38, NIPSNAP1, MRPL13, ACTBL2, SLC2A1, GTF2B,
NARS1, STAU1, RPS15, GANAB, DKC1, MARCKS, ABCE1, PEG3, H1-3, ERLIN1, THUMPD1, PGD, LARP4, U2AF2, PSMG2, RTCB, PRDX1, MDN1, HADHB, RAB11B, AIFM1, DDX39B, MRPS28, RNMT, EEF1G,
CCNB1, FOXK1, DAZAP1, ANP32B, HNRNPM, ATP5PO, LSM14B, POLR3E, PRKCB, RBM39, CHD3, CBX3, DECR1, TYMS, LIG3, CAPZA1, TRAPPC3, H2BC12L, RPL32, TSLIG3A, USP15, SF3A1, CAMK2G, MCM6, TRAP1,
DDX56, DAB2, PKM, SYNCRIP, KPNA2, RAB5C, TUBB6, FTSJ3, EIF2S3, CDK2, MACROD1, SUPT5H, DHX15, HSPA9, POLR2I, SNRPD2, TGM2, DHX30, YTHDF3, DFFB, THBS1, EEF1D, PSMB3, DRG1, EXOSC6,
CTSD, IGF2BP3, WDR36, POLDIP3, ZC2HC1A, SRSF1, SRM, CACYBP, CAND1, PRDX6, UBL5, EIF2AK2, UBE2N, NOM1, RPS23, ERLIN2, MPO, DDX42, ARID3B, TCEANC2, UBE2L3, NCAPD3, PSMD3, PTPN11, TMEM109,
H3-4, ESYT2, PPP1CB, GAR1, NACA, ENO1, CSNK1A1L, MPP1, CDK1, PCM1, PRKCA, POLR2C, PPIL4, MRPS27, HNRNPA1, MAP4K4, HSPG2, AKAP8, PSMB6, EXOSC9, RPL13A, CCDC88C, FAR1, SEC31B, ZC3H11A,
RUVBL1, PLCD3, SFPQ, LARP1B, TRMT6, UTP3, PDLIM5, SPTBN1, YWHAE, TLN1, HNF4A, H2BC11, SRI, RTRAF, SLTM, EIF6, NUSAP1, MELK, MSH6, ELF1, APOBEC3C, EIF5B, PATZ1, HMGA2, KRT1,
RPS19BP1, ARL2, TIMM13, NAT10, AP2A1, PRPF3, SRSF11, SATB1, EIF3E, PRPS2, FAU, RPS3, ITGA5, CDK5, API5, PRKCZ, XRCC1, PSMG1, SPI1, HNRNPA2B1, CKAP4, DHX16, RPS10, EIF4B, COA5,
CDC42, ATIC, ATP5F1A, ALKBH2, PRKDC, PSMD12, DARS2, RAE1, EXOSC5, RPS2, CSNK2B, PUS1, HK2, RNASEH1, ZYX, CDKN1A, MORF4L2, RBM28, HEATR1, PPIA, THAP11, SERPINH1, CCT3, SRSF3, RPL26L1,
EPB41L1, TSR1, EIF2S2, PSMC5, ZC3H4, EIF4G1, HMGB1, BYSL, RNH1, ITGA4, TOE1, DDX54, SEC24C, HNRNPH3, RFC3, GTPBP4, MCM3, CLIC5, COPE, MRPL11, RFC4, ATP5PD, ELAVL1, EWSR1, MRPS14,
GNL3, YES1, HNRNPC, DDB1, NCBP1, SEC31A, FOXK2, FN1, MRPS12, COL17A1, RBM4, RPS7, SRP14, NOLC1, POLR2A, ALDH1B1, MTREX, PATL1, AP2A2, MRPL18, LONP1, PNP, NAPA, TXN, MLLT1,
H2BC21, CPSF1, EIF4A3, NELFE, XPA, TK1, ZCCHC8, CCNE1, EIF3M, PRPF4, TAF15, PLK1, IQGAP1, PPP1CA, HARS2, MAP4, ARRB1, KIDINS220, MARK2, TPM3, ITGB1, CPNE1, CSTF3, MRM1, ESF1,
PUF60, PDHA1, VAMP8, YARS1, RPL7, CSTF2, IGF2BP1, ZW10, FHOD1, RCC2, MRPS11, BUD23, PRKCD, AGFG1, PARP1, H2AB3, PRMT1, CWF19L2, RPS24, MRPS18C, SARS1, NOP58, EXOSC7, SMURF2, NARS2,
BMP2K, CTSG, HMGB2, PI4KA, RPS13, PYCR3, MIF, GART, PCBP2, LYAR, BOLA2, KIF2A, RPS17, ARF5, GVINP1, BROX, SYMPK, GSK3B, ILF2, PABPC1, LUC7L, DYNC1H1, QKI, LSM12, ASF1B,
SF3B1, NPM1, SLIRP, PDCD10, DPY30, ME2, EPB41, TFPI, ESYT1, POLR3C, LARP1, RBM3, RBM27, MGME1, MRPS18B, CCT8, H2BC1, PICALM, PABPN1, KHDRBS1, PAFAH1B2, DBR1, EEF1B2, DIAPH1, SRPRB,
LMNB1, RARS2, CNOT1, PES1, RPL35, PHB1, RANBP2, S100A8, LASP1, EPS15, RPL10A, YARS2, TFB2M, EIF3G, CBX6, NOC3L, GNB1L, RPS4Y1, RPL14, RAP1B, CCNA1, ECPAS, PSMB1, OLA1, CNBP,
TPI1, AUH, TARS2, TKT, DIS3, GNL2, RRS1, MACF1, NMI, SSBP1, RPS21, EP400, PKP3, RFC5, RAB7A, CCDC86, SYCP2, ACAT1, L3MBTL1, RNASE3, DNAJC13, RPL7A, ARAP1, COASY, CSNK1A1,
CCNA2, EXOSC8, KPNB1, ANKHD1, EFTUD2, POLRMT, CELF1, SNRNP200, RBM15, RPL23, PRPF8, EIF4A1, STIP1, FUS, CPSF2, EPN1, GTF3C5, PPIH, RPL6, VPS28, GRB7, ATF2, SMAP2, RPL15, LSM14A,
DDRGK1, FIP1L1, MPG, ALDOA, METTL1, YBX3, RPS4Y2, CHTF18, POLR3H, TTLL12, RPS16, EIF3C, MATR3, ATXN2L, TFAM, SHMT2, LDHB, MRPL43, CSTF1, VCAM1, TOX4, HNRNPL, CCT5, MCM5, EIF2S1,
VAPA, GPKOW, MSN, ARPC3, KAT2A, FUBP1, TCP1, PRPF6, GOLGA7, STON2, RAMAC, MTDH, MDH2, NONO, PTRH2, ACSM3, CDH1, CHLSN, DNAJC9, THRAP3, TFRC, GTF3C4, SNU13, MRPS23, ABCF1,
GLUD1, ASCC3, TMPO, HTATSF1, RPP30, IMP3, ACLY, NOL7, SNRNP70, HNRNPD, TARS1, H1-1, USP7, SAR1B, ZC3H14, BUD31, CMSS1, TIAL1, LUC7L2, TJP1, MNDA, UTP18, RPL4, ACOT13, CAMSAP3,
RPS6, PRPF19, NMT1, MAPK1, EXOSC2, RPS25, KLF16, IGF2R, BMS1, TRMT61A, DLST, IPO5, POLR2D, SLC1A3, RBBP4, NUP205, LLGL2, RPL28, SART1, IPO4, ACO2, FERMT3, UBC, LRRC47, HSD17B4,
EIF3L, MRPS17, YWHAQ, CDKN2AIP, ACTN4, CORO1B, TOP3A, SMCHD1, RSL1D1, GTPBP10, RAB10, LGALS1, HNRNPLL, NDUFV2, NAA38, CLNS1A, ANXA2, APOE, DDX50, CCT7, RAP2B, RPL19, SNRPD3, ZNF326, MDM2,
CCT2, YWHAG, AZU1, TECR, PNKP, HKDC1, ADD3, RPL23A, SNRPA, NDUFA2, RPS29, POLR2E, RPA2, IARS1, GRWD1, H1-4, CKAP5, POLG, BLVRB, FMR1, CAPRIN1, RPS12, ZFP91, EEF1E1, TSLIG3B,
PMVK, PSMB2, PGK1

Link: http://www.ncbi.nlm.nih.gov/gene/3009
